GO term: mitochondrial RNA modification
Species: Bos taurus
Database: Gene Ontology annotations
Description: Any RNA modification that takes place in mitochondrion.
Identifier: GO:1900864
Parent terms: is a mitochondrial RNA metabolic process; is a RNA modification
Child terms with annotated genes: mitochondrial tRNA modification (9)
Aspect: biological process
Evidence codes: IBA biological aspect of ancestor; IEA electronic annotation

Genes annotated directly (4):
- FASTKD2 (FAST kinase domains 2): involved in, IEA
- NSUN4 (NOP2/Sun RNA methyltransferase 4): involved in, IBA
- PTCD1 (pentatricopeptide repeat domain 1): involved in, IBA; IEA
- RPUSD4 (RNA pseudouridine synthase D4): involved in, IEA

Further genes annotated to more specific terms (8):
GTPBP3, HSD17B10, MTO1, TRIT1, TRMT10C, TRMT5, TRMU, TRUB2
